# XL418

Organism: Homo sapiens
Source: DGIdb

Targets (4):
- AKT1 (AKT serine/threonine kinase 1): TdgClinicalTrial
- AKT2 (AKT serine/threonine kinase 2): TdgClinicalTrial
- AKT3 (AKT serine/threonine kinase 3): TTD, TdgClinicalTrial
- RPS6KB1 (ribosomal protein S6 kinase B1): TTD, TdgClinicalTrial
